GO term: purinergic nucleotide receptor activity
Species: Canis lupus familiaris
Database: Gene Ontology annotations
Description: Combining with a purine nucleotide and transmitting the signal from one side of the membrane to the other to initiate a change in cell activity.
Identifier: GO:0001614
Synonyms: purinoceptor; purinoreceptor
Parent terms: is a nucleotide receptor activity
Child terms with annotated genes: G protein-coupled purinergic nucleotide receptor activity (10)
Aspect: molecular function
Evidence codes: IEA electronic annotation

Genes annotated directly: enables, IEA (8):
- HCAR2 (hydroxycarboxylic acid receptor 2)
- P2RX1 (purinergic receptor P2X 1)
- P2RX2 (purinergic receptor P2X 2)
- P2RX3 (purinergic receptor P2X 3)
- P2RX4 (purinergic receptor P2X 4)
- P2RX5 (purinergic receptor P2X 5)
- P2RX6 (purinergic receptor P2X 6)
- P2RX7 (purinergic receptor P2X 7)

Further genes annotated to more specific terms (10):
- P2RY6 (pyrimidinergic receptor P2Y6)
- P2RY1 (purinergic receptor P2Y1)
- GPR171 (G protein-coupled receptor 171)
- P2RY8 (P2Y receptor family member 8)
- PTAFR (platelet activating factor receptor)
- P2RY2 (purinergic receptor P2Y2)
- P2RY11 (purinergic receptor P2Y11)
- GPR87 (G protein-coupled receptor 87)
- P2RY12 (purinergic receptor P2Y12)
- P2RY14 (purinergic receptor P2Y14)
